TG(24:1(15Z)/22:5(7Z,10Z,13Z,16Z,19Z)/22:5(4Z,7Z,10Z,13Z,16Z))
Homo sapiens, Harmonizome dataset HMDB Metabolites of Enzymes

Link: http://www.hmdb.ca/metabolites/HMDB52357
Set type: metabolite
Association: protein-metabolite associations by manual literature curation
Measurement: association by literature curation

Genes (34):
- APOA1 (apolipoprotein A1)
- APOA4 (apolipoprotein A4)
- APOA5 (apolipoprotein A5)
- APOB (apolipoprotein B)
- APOC3 (apolipoprotein C3)
- APOE (apolipoprotein E)
- CD36 (CD36 molecule (CD36 blood group))
- CEL (carboxyl ester lipase)
- CES1 (carboxylesterase 1)
- CETP (cholesteryl ester transfer protein)
- CPT1A (carnitine palmitoyltransferase 1A)
- CPT1B (carnitine palmitoyltransferase 1B)
- CPT2 (carnitine palmitoyltransferase 2)
- DGAT1 (diacylglycerol O-acyltransferase 1)
- DGAT2 (diacylglycerol O-acyltransferase 2)
- LIPA (lipase A, lysosomal acid type)
- LIPC (lipase C, hepatic type)
- LIPE (lipase E, hormone sensitive type)
- LIPF (lipase F, gastric type)
- LIPG (lipase G, endothelial type)
- LPL (lipoprotein lipase)
- MGLL (monoglyceride lipase)
- MOGAT1 (monoacylglycerol O-acyltransferase 1)
- MOGAT2 (monoacylglycerol O-acyltransferase 2)
- MOGAT3 (monoacylglycerol O-acyltransferase 3)
- MTTP (microsomal triglyceride transfer protein)
- P4HB (prolyl 4-hydroxylase subunit beta)
- PLB1 (phospholipase B1)
- PNLIP (pancreatic lipase)
- PNLIPRP1 (pancreatic lipase related protein 1)
- PNLIPRP2 (pancreatic lipase related protein 2 (gene/pseudogene))
- PNPLA3 (patatin like domain 3, 1-acylglycerol-3-phosphate O-acyltransferase)
- PNPLA4 (patatin like domain 4, phospholipase and triacylglycerol lipase)
- SLC27A1 (solute carrier family 27 member 1)
